Organism: Homo sapiens
Source: DISEASES (Jensen lab), knowledge channel; confidence from 1 to 5

Genes annotated directly (2):
- SAA1 (serum amyloid A1): confidence 3, AmyCo
- SAA2 (serum amyloid A2): confidence 3, AmyCo

Genes annotated directly: confidence 5, MedlinePlus (15):
- IL6R (interleukin 6 receptor)
- IL1A (interleukin 1 alpha)
- IL12B (interleukin 12B)
- STAT3 (signal transducer and activator of transcription 3)
- PTGER4 (prostaglandin E receptor 4)
- HLA-B (major histocompatibility complex, class I, B)
- IL27 (interleukin 27)
- IL1R1 (interleukin 1 receptor type 1)
- IL17A (interleukin 17A)
- CARD9 (caspase recruitment domain family member 9)
- IL23R (interleukin 23 receptor)
- ERAP1 (endoplasmic reticulum aminopeptidase 1)
- TYK2 (tyrosine kinase 2)
- IL1R2 (interleukin 1 receptor type 2)
- ERAP2 (endoplasmic reticulum aminopeptidase 2)

Term: ICD10:M4
